# eukaryotic translation initiation factor 4F complex

Organism: Candida albicans SC5314
Source: Gene Ontology annotations
Aspect: cellular component
Evidence codes: IBA biological aspect of ancestor

The eukaryotic translation initiation factor 4F complex is composed of eIF4E, eIF4A and eIF4G; it is involved in the recognition of the mRNA cap, ATP-dependent unwinding of the 5'-terminal secondary structure and recruitment of the mRNA to the ribosome.

Genes annotated directly (3):
- CAALFM_C504290CA (uncharacterized protein): part of, IBA
- EIF4E (translation initiation factor eIF4E): part of, IBA
- TIF4631 (translation initiation factor eIF4G): part of, IBA

Identifier: GO:0016281
Synonyms: cytoplasmic cap-binding complex; eIF-4F
Parent terms: is a RNA cap binding complex; part of cytoplasm
